Organism: Homo sapiens
Source: CellMarker 2.0
Tissue: Ovarian cortex
Condition: Ovarian Cancer

Marker genes (3):
- CDH5 (cadherin 5): review (PMID 34459128)
- PECAM1 (platelet and endothelial cell adhesion molecule 1): review (PMID 34459128)
- CD34 (CD34 molecule): review (PMID 34459128)

Cell type: Endothelial cell, Ovarian cortex, Ovarian Cancer
Cell Ontology: CL:0000115
Papers: Single-cell transcriptomes reveal heterogeneity of high-grade serous ovarian carcinoma. Clinical and translational medicine 2021 (PMID 34459128)
